Gene list: KEGG_ERBB_SIGNALING_PATHWAY
Species: Homo sapiens
Database: MSigDB 2026.2.Hs, KEGG legacy pathways
Description: ErbB signaling pathway. The ErbB family of receptor tyrosine kinases (RTKs) couples binding of extracellular growth factor ligands to intracellular signaling pathways regulating diverse biologic responses, including proliferation, differentiation, cell motility, and survival. Ligand binding to the four closely related members of this RTK family -epidermal growth factor receptor (EGFR, also known as ErbB-1 or HER1), ErbB-2 (HER2), ErbB-3 (HER3), and ErbB-4 (HER4)-induces the formation of receptor homo- and heterodimers and the activation of the intrinsic kinase domain, resulting in phosphorylation on specific tyrosine residues (pY) within the cytoplasmic tail. Signaling effectors containing binding pockets for pY-containing peptides are recruited to activated receptors and induce the various signaling pathways. The Shc- and/or Grb2-activated mitogen-activated protein kinase (MAPK) pathway is a common target downstream of all ErbB receptors. Similarly, the phosphatidylinositol-3-kinase (PI-3K) pathway is directly or indirectly activated by most ErbBs. Several cytoplasmic docking proteins appear to be recruited by specific ErbB receptors and less exploited by others. These include the adaptors Crk, Nck, the phospholipase C gamma (PLCgamma), the intracellular tyrosine kinase Src, or the Cbl E3 ubiquitin protein ligase.
Exact source: hsa04012

Members (87):
PIK3R2 CBLB SHC2 EREG CRK PIK3R3 AKT1 NRAS GAB1 MAP2K2 PTK2 RPS6KB2 BRAF PAK4 AREG KRAS PAK2 PLCG2 ERBB2 PIK3CB MAP2K1 EGF ELK1 MAPK8 ERBB3
ABL1 CDKN1A MAPK10 PIK3R5 HBEGF STAT5B MAPK3 SOS1 PAK5 MAP2K4 NCK2 RAF1 MAP2K7 PRKCB NRG3 MAPK9 GRB2 ABL2 MAPK1 RPS6KB1 CBL BTC CAMK2A NRG1 NRG2
ARAF SRC PAK1 PLCG1 BAD GSK3B JUN NCK1 EGFR PIK3CD EIF4EBP1 AKT3 PIK3R1 MTOR SHC1 PRKCG CDKN1B PRKCA TGFA ERBB4 PIK3CG NRG4 CAMK2G SOS2 PAK3
CAMK2B PIK3CA HRAS SHC3 MYC STAT5A CBLC CRKL PAK6 CAMK2D SHC4 AKT2
